MP_ABNORMAL_WOUND_HEALING
Mus musculus, MSigDB 2026.2.Mm, Mammalian Phenotype Ontology

aberrant process of repair of trauma to any tissues of the body, especially that caused by physical means

Exact source: MP:0005023

Members (176):
Abcb5, Abhd2, Ace2, Adam29, Adam9, Adamts7, Adipoq, Aebp1, Ager, Aimp1, Ankrd1, Anxa1, Apex1, Apoa1, Arhgap1, Arpc3, B4galt1, Bmal1, Bmp5, Bnc1, Bub1b, Cav1, Ccdc88c, Ccl2, Ccm2l,
Ccn3, Ccr2, Cd44, Cdkn1b, Ceacam1, Clec11a, Clic4, Cmah, Cnn1, Cnn2, Col1a1, Col9a1, Comp, Coro7, Cpb2, Cplane1, Csrp1, Csrp2, Cx3cr1, Cxcr2, Daam1, Dact2, Ddr2, Dlc1, Dst,
Dysf, Egr1, Eln, Eppk1, Esr1, Esr2, F2r, F3, F9, Fbln5, Fga, Fgf2, Flii, Fn1, Gab1, Gas5, Gipc1, Gja1, Gjb3, Gpa33, Gsk3b, Gsn, Gt(ROSA)26Sor, Hprt1, Hspb1,
Ier3, Ifi27, Il10, Il1b, Il1r1, Il1rn, Il22, Il6, Il6ra, Irf1, Irs1, Irs2, Itgb3, Jdp2, Klf5, Krt15, Krt6a, Lep, Lepr, Lgals7, Lpp, Lum, Lypd3, Map3k1, Mdk,
Mir143, Mir145a, Mmp11, Mmp13, Mmp3, Mmp7, Mmp9, Mxra7, Myh11, Nbeal2, Ncf1, Ncoa6, Ngfr, Nlrp6, Nono, Nos1, Nos2, Nos3, Nox1, Npl, Parp1, Penk, Pgf, Pgr, Plec,
Plet1, Plg, Plxnd1, Ppara, Ppard, Ppm1a, Prkar1a, Prkcb, Prkch, Prmt2, Prss8, Ptgs1, Ptgs2, Rac2, Rhbdf2, Rock1, Rras, Scarb1, Scpep1, Sdc1, Sdc2, Sdc4, Serpind1, Serpine1, Sh3pxd2b,
Skp2, Slpi, Smad3, Sorbs3, Sorl1, Sparc, Spp1, Stmn1, Suco, Tgfb1i1, Tgfbi, Tgfbr1, Thbs2, Thbs4, Tincr, Tlr3, Tlr4, Tnf, Tpm2, Trp53, Trp63, Uhmk1, Vcan, Vil1, Wfdc1,
Zeb1
